Organism: Macaca mulatta
Source: Gene Ontology annotations
Aspect: biological process
Evidence codes: IBA biological aspect of ancestor; IEA electronic annotation

Genes annotated directly (7):
- CHKB (choline kinase beta): involved in, IBA; IEA
- ETNK1 (ethanolamine kinase 1): involved in, IBA
- PISD (phosphatidylserine decarboxylase): involved in, IEA; IBA
- CEPT1 (choline/ethanolamine phosphotransferase 1): involved in, IBA; IEA
- CHKA (choline kinase alpha): involved in, IEA; IBA
- ETNK2 (ethanolamine kinase 2): involved in, IBA
- PCYT2 (phosphate cytidylyltransferase 2, ethanolamine): involved in, IEA; IBA

GO term: phosphatidylethanolamine biosynthetic process
The chemical reactions and pathways resulting in the formation of phosphatidylethanolamine, any of a class of glycerophospholipids in which a phosphatidyl group is esterified to the hydroxyl group of ethanolamine.
Identifier: GO:0006646
Synonyms: phosphatidylethanolamine anabolism; phosphatidylethanolamine biosynthesis; phosphatidylethanolamine formation; phosphatidylethanolamine synthesis
Parent terms: is a phosphatidylethanolamine metabolic process; is a glycerophospholipid biosynthetic process
